# FLUTICASONE PROPIONATE

Organism: Homo sapiens
Source: DSigDB
Evidence: text mining of abstracts

Genes named with it (7):
- TNF (tumor necrosis factor): PMID 20225536, 22300506, 22030969, 21205923, 23533638, 23533638
- NR3C1 (nuclear receptor subfamily 3 group C member 1): PMID 23184737, 22127244, 21977914, 22366774, 21797803, 23168149
- ARCN1 (archain 1 coat protein complex I subunit delta): PMID 19717476, 21696934, 21917440, 20631816, 21159140, 24816076
- DNAI1 (dynein axonemal intermediate chain 1): PMID 19944581, 24144670, 20534183, 22749251, 20229134, 23300347
- OPTN (optineurin): PMID 21945271, 21571356, 23883807, 22090363, 20299628, 20299628
- IL6 (interleukin 6): PMID 23348843, 22155101, 23331562, 22090363, 23533638, 23533638
- IL13 (interleukin 13): PMID 23652808, 24524103, 23730580, 24618303, 22192967, 22418065
